# extracellular matrix structural constituent

Organism: Rattus norvegicus
Source: Gene Ontology annotations
Aspect: molecular function
Evidence codes: IBA biological aspect of ancestor; IDA direct assay; IEA electronic annotation; ISO sequence orthology; NAS non-traceable author statement; TAS traceable author statement

The action of a molecule that contributes to the structural integrity of the extracellular matrix.

Genes annotated directly (8):
- Col5a2 (collagen type V alpha 2 chain): enables, TAS PMID:9822201; IEA
- Muc2 (mucin 2, oligomeric mucus/gel-forming): enables, IBA; ISO
- Comp (cartilage oligomeric matrix protein): enables, IDA PMID:12225811; IBA
- Col12a1 (collagen type XII alpha 1 chain): enables, TAS PMID:10419532
- Lamb1 (laminin subunit beta 1): enables, ISO
- Col11a1 (collagen type XI alpha 1 chain): enables, TAS PMID:12962540; IEA
- Otogl (otogelin-like): enables, IBA; IEA
- Semg1 (semenogelin 1): enables, ISO

Genes annotated directly: enables, IEA; ISO (12):
Col1a1, Col27a1, Col2a1, Col3a1, Col4a1, Col4a4, Col4a6, Col5a1, Fbln1, Lamc1, Ntn4, Pxdn

Genes annotated directly: enables, IBA; IEA; ISO (5):
Dpt, Fbn1, Lama1, Tecta, Tectb

Genes annotated directly: enables, IBA (11):
Bmper, Fcgbpl1, Lama3, Lama5, Muc5b, Muc6, Otog, Sspo, Thbs1, Thbs2, Thbs4

Genes annotated directly: enables, IEA (8):
Col11a2 Col1a2 Col24a1 Col4a2 Col4a3 Col4a5 Col5a3 Eln

Complexes and other annotated entities (2):
- Collagen type XXIII trimer: enables, NAS PMID:12644459
- Collagen type I trimer: enables, IDA PMID:16751282

Further genes annotated to more specific terms (23):
- Ambn (ameloblastin)
- Amelx (amelogenin, X-linked)
- Col10a1 (collagen type X alpha 1 chain)
- Col15a1 (collagen type XV alpha 1 chain)
- Col18a1 (collagen type XVIII alpha 1 chain)
- Col22a1 (collagen type XXII alpha 1 chain)
- Col23a1 (collagen type XXIII alpha 1 chain)
- Col28a1 (collagen type XXVIII alpha 1 chain)
- Col6a1 (collagen type VI alpha 1 chain)
- Col7a1 (collagen type VII alpha 1 chain)
- Col8a1 (collagen type VIII alpha 1 chain)
- Col9a2 (collagen type IX alpha 2 chain)
- Col9a3 (collagen type IX alpha 3 chain)
- Emid1 (EMI domain containing 1)
- Emilin1 (elastin microfibril interfacer 1)
- Enam (enamelin)
- Hapln4 (hyaluronan and proteoglycan link protein 4)
- Lamb2 (laminin subunit beta 2)
- Scara3 (scavenger receptor class A, member 3)
- Zp1 (zona pellucida glycoprotein 1)
- Zp2 (zona pellucida glycoprotein 2)
- Zp3 (zona pellucida glycoprotein 3)
- Zp4 (zona pellucida glycoprotein 4)

Identifier: GO:0005201
Parent terms: is a structural molecule activity
Child terms with annotated genes: extracellular matrix structural constituent conferring tensile strength (25); extracellular matrix structural constituent conferring compression resistance (3); extracellular matrix constituent conferring elasticity (2); structural constituent of egg coat (4); structural constituent of synapse-associated extracellular matrix (2)
